Organism: Bos taurus
Source: Gene Ontology annotations
Aspect: molecular function
Evidence codes: IBA biological aspect of ancestor

Genes annotated directly (2):
- LGALS2 (galectin 2): enables, IBA
- LGALS9 (galectin 9): enables, IBA

GO term: galactoside binding
Binding to a glycoside in which the sugar group is galactose.
Identifier: GO:0016936
Parent terms: is a carbohydrate derivative binding
